Apoptosis suppressors, FerrDb: gene and evidence
Organism: Homo sapiens

ITPKB: GOBP: negative regulation of apoptotic process [ITPKB inhibits Apoptosis; go]
PIK3R1: GOBP: negative regulation of apoptotic process [PIK3R1 inhibits Apoptosis; go]
MPV17L: GOBP: negative regulation of apoptotic process [MPV17L inhibits Apoptosis; go]
ADNP: GOBP: negative regulation of apoptotic process [ADNP inhibits Apoptosis; go]
HIF1A: GOBP: negative regulation of apoptotic process [HIF1A inhibits Apoptosis; go]
PDK4: GOBP: negative regulation of apoptotic process [PDK4 inhibits Apoptosis; go]
TBX1: GOBP: negative regulation of apoptotic process [TBX1 inhibits Apoptosis; go]
LAMP3: GOBP: negative regulation of apoptotic process [LAMP3 inhibits Apoptosis; go]
POU3F3: GOBP: negative regulation of apoptotic process [POU3F3 inhibits Apoptosis; go]
SET: GOBP: negative regulation of apoptotic process [SET inhibits Apoptosis; go]
CBL: GOBP: negative regulation of apoptotic process [CBL inhibits Apoptosis; go]
ICAM1: GOBP: negative regulation of apoptotic process [ICAM1 inhibits Apoptosis; go]
IRS2: GOBP: negative regulation of apoptotic process [IRS2 inhibits Apoptosis; go]
GSK3B: GOBP: negative regulation of apoptotic process [GSK3B inhibits Apoptosis; go]
LTK: GOBP: negative regulation of apoptotic process [LTK inhibits Apoptosis; go]
SNX6: GOBP: negative regulation of apoptotic process [SNX6 inhibits Apoptosis; go]
SHC1: GOBP: negative regulation of apoptotic process [SHC1 inhibits Apoptosis; go]
TNFSF18: GOBP: negative regulation of apoptotic process [TNFSF18 inhibits Apoptosis; go]
STUB1: GOBP: negative regulation of apoptotic process [STUB1 inhibits Apoptosis; go]
BNIP3L: GOBP: negative regulation of apoptotic process [BNIP3L inhibits Apoptosis; go]
TCF7L2: GOBP: negative regulation of apoptotic process [TCF7L2 inhibits Apoptosis; go]
LGALS3: GOBP: negative regulation of apoptotic process [LGALS3 inhibits Apoptosis; go]
RAD21: GOBP: negative regulation of apoptotic process [RAD21 inhibits Apoptosis; go]
MIEN1: GOBP: negative regulation of apoptotic process [MIEN1 inhibits Apoptosis; go]
DYRK3: GOBP: negative regulation of apoptotic process [DYRK3 inhibits Apoptosis; go]
